Gene set: response to calcium ion (GO:0051592)
Species: Danio rerio
Database: FishEnrichr library GO Biological Process 2018
Set type: genes annotated to a Gene Ontology biological process

Genes (20):
cpne1, cpne2, cpne3, cpne4a, cpne4b, cpne5a, cpne5b, cpne7, cpne8, cpne9, ghrh, kcnmb2a, pebp1, pkd2, ppifb, si:ch211-247n2, si:ch211-38m6, slc25a24, stc1l, trpv6
